Organism: Homo sapiens
Source: TFLink, small- and large-scale evidence (part 3 of 3)

Targets, continued:
SSH1 NDUFA12 SEMA3B RAD21 AHCYL2 MTX1 CD24 EFCAB11 BLOC1S1 CDC42EP2 WASHC2C MARCHF8 MMP17 ATF7IP SLC13A5 RAB3IL1 PPP1R3G IL1R1 SLC16A13 PRPF6 PAFAH1B1 BORCS5 RRAGC SENP3 IFT70B
LPCAT4 STK24 LOC112694756 NDUFAF2 GEMIN2 PAK1IP1 CTIF CLDN7 CDK20 PUDP CTXN1 KLF4 RTEL1-TNFRSF6B HIF1A CHGB ABCC4 METTL22 CCDC106 MROH6 PPRC1 ETFRF1 VDR TNFAIP2 LRP8 SLC2A10
GNAS MC1R AATF LPXN MTMR14 ZBTB40 PSEN1 INPP4A PROKR1 IER5 OSGIN1 MSLNL SLC5A11 KIF4A SLC71A2 ABCA2 CRTAP PDCD6 NOL12 PAFAH1B2 KNTC1 KARS1 AASS SHKBP1 C6orf132
PEBP4 BMERB1 HGSNAT SESTD1 PPP1R7 ZC3H18 DFFA VSIG8 NUP62CL MRPS7 ATP10D CELF6 FAM114A1 TUT1 ADK ZMYM6 SMC4 PTDSS2 FBXW11 DGKQ PPWD1 FAM168B HSPA4L OS9 PPP1R8
ZNF248 DCUN1D5 KHDRBS1 CCNC PPP2R5B MIA3 HGFAC STARD4 HLF RILPL1 YPEL5 UPK3B PHF5A RICTOR DTNB TOP3A LRP3 PRDM5 ZFYVE28 NPHP1 GNG12 SELENOO LY6E DNAAF6 BTAF1
STON2 SKP2 TSNAX HNF1A GFER PPP2R3C PAQR6 NBDY TANGO2 DBT TUBGCP3 SPATA24 YJU2 MED24 AP4S1 DARS1 MRPL13 PKIB FAM3A PRR3 BCL6B TSPAN31 CEP126 NAT10 CNNM2
DMAP1 PGBD4 H2AC4 NSA2 PIEZO1 ACSL6 IFT172 PPM1B PURG VAMP1 DGLUCY ARPP19 MLLT3 POP1 BCL2L1 ZHX3 ITGB1BP1 PUM2 VPS37D SDHAF1 TC2N FADD NT5C3B C16orf95 DDIT4
IFT20 NR2C2 AIP MARVELD2 YWHAE RPL8 POLE DDI2 NIPSNAP3A FUCA2 LYRM1 DUSP11 RAG2 RPS14 UBAP2 GPR37L1 PSD3 RDH13 METTL2A WNT4 PIH1D1 OGFOD3 SMIM7 PRKAR2A AKNAD1
VPS4B ZNF230 CTDSP2 STXBP3 TRNP1 ZFYVE26 PGAP6 MCTP1 GAL3ST1 HADH ZNF518A PEX11B AKIRIN1 PPP1R36 SOCS2 CYB561D1 GALK2 NT5M TCHP SCAPER RPH3AL C8orf74 TRAJ6 TTF1 DNAAF9
TMEM212 CCDC50 EPO EFL1 SLX9 POGLUT1 AMN1 PROS1 MED1 SPAG1 BIK ASRGL1 COPS5 ATP6V0A2 HOXA13 ALG6 SLC26A6 PANX2 TNPO1 L2HGDH RFC5 SLC30A6 TMEM69 NRAS RSPH1
DNAJB4 CLCN2 TYMP SLC30A3 PSME1 WDR37 DGCR2 RAB4B NUP205 NME2 HAUS1 HSF4 SACK1H PRPF40B CBL MCM7 CAMKMT ZNF44 RPS25 TNFRSF19 COPA WDR76 FLRT2 IL15 GNL3L
SSR4 P3H1 SHANK2 UBP1 ZSCAN21 PKN2 AVPI1 CREBBP SLC29A2 TAS1R1 STOX2 BRAT1 CA13 ZNF780B FAM124A NEK4 TAMM41 THADA CASP7 RPS6KC1 GTF2B POLR2D TXNDC15 ZUP1 CITED2
TFG TOX4 RCC2 IZUMO4 TCAF1 SNTG1 VLDLR RAB34 UBN1 RPL38 GAS6 PCID2 DENND5A PPAN TMEM9 C11orf86 IRF9 ERCC6 CDKN3 RBBP9 GAL3ST3 UVSSA ACADVL HAUS5 SARS2
NIM1K FOSL1 SMAD2 ZKSCAN5 TUFT1 TRIM24 FAM120A SIN3A CLK1 SEMA4D PORCN POLE3 BAX ETNK2 TENT5A TTC12 PEDS1-UBE2V1 IMPA1 ELAPOR2 SENP7 CDH2 DYNLT2 PNMT RPS19 FOXQ1
TNIP2 WDR45B TMEM150A CCDC6 ST7 RILP EME1 PABIR3 PI4K2A UBE2Q2 FBXL14 GPATCH4 GNAZ PTAFR ARMCX6 PTPRK LFNG GATAD2A C6orf47 PCYT2 LAMC3 EXOSC6 CPSF3 IDH2 HAMP
IFT27 KPTN RBMX2 MAU2 MAOB CASZ1 SP2 AKIP1 MAP1LC3B GRAMD1A ATP6V1G2-DDX39B CDCP1 COX17 HMBS COL6A1 NFAT5 MAPK8IP3 TSN SETD9 SLITRK5 TEKTIP1 NHERF1 PRRC2A ELMOD3 MAP4K1
RXYLT1 FAM47E SYNJ2BP ICA1 ADM TTC14 DNAJA3 CETN3 WHRN LDAF1 NR2F1 FBLIM1 USO1 ZMYND8 CPLANE1 C15orf61 CCNT2 XPNPEP3 PABIR1 PRMT3 TMEM182 ATP5PO KCNIP3 SHMT2 SBF1
DAXX RSBN1L SLC7A6OS RNF39 ZCCHC7 SCAMP1 SMG9 PRKN SYNGAP1 BTG1 PDCD2L TMEM217 EGLN1 NBPF1 LRRC10B EMC1 H3-3A CHN1 ATP5PD ATP6V0C TWNK NFXL1 SPDL1 MAPK6 TMEM67
WWOX THUMPD2 PIP4K2B TRAF2 GSE1 NUF2 RAB5IF SCG2 ZNF213 ARPC4-TTLL3 INTS10 TAP1 KIF3A KIFC3 TONSL ARAP2 ZNF721 LSM1 KLF10 DHCR7 TUBB2A ZNF428 SPATA2L CYP8B1 ZNF121
PIK3CB LGALS8 OSTF1 RBMX RETREG2 CUEDC2 ZNF263 KDELR1 TTF2 SAMD4B PLPP1 REL CAMTA1 BMAL1 ATP6V0D1 HBA1 CREBRF HNRNPC TICAM2 ZNF416 EIF2S2 PPFIA3 PDCL3 MRPL43 CCT6A
C1orf74 JAK1 GPR157 ANXA2 HOXB9 ZNF316 FIBCD1 DUSP3 SNED1 COPS2 BAZ2B KANTR NEK8 RASD1 TMEM63A ZDHHC4 ZNF664 SPATA2 DHRS7 GGCT SLC16A5 HARS2 ORC1 GPC1 RHCE
SULT2B1 DNAJC4 DHRS3 L3MBTL2 CDCA4 TPST1 COA6 TIMM21 FRS3 ZNF408 CTNNBL1 PRPS1 KDM1A RSL1D1 PIGP PPIH CHRD CDC7 C19orf48P GABARAP CEBPB EMILIN3 S100A2 SLC25A23 TGFBR2
ZCCHC14 SCYL1 RPS15 DNAJC16 CCDC57 FBXO24 TMEM209 DDX55 MED4 NUDT19 ST3GAL2 SRRT WNT10B EBNA1BP2 ZNF699 GRIK4 B3GNT3 FLNA KIF2A FBXL15 PLXNA3 KLC1 C5orf15 CREB5 ZAR1L
VTI1B TIPE1 PTCH2 SGF29 SNX2 PNCK SRRM2 SPIRE2 INAFM1 HCN2 MAP4K5 CCDC122 FBXL5 TESC NOP58 PPP1R9A SPPL3 LUC7L2 NR2F2 PSORS1C1 SVIP NOD1 GAL3ST2 NUDT16L1 SLC12A7
FBRSL1 CALB2 TGFA P4HB H2BC9 RASGRF2 MRPL12 GAREM1 SLC9A6 PM20D2 PRICKLE3 RBP4 GIGYF1 TOMM7 ARFGEF1 RASA2 GK5 TNRC6B PLPP5 NMD3 PTGIR RAB8B PTPRJ LAT MGST2
NARF SS18L1 TKFC VAX2 RFT1 CAB39 EME2 ZNF784 MEF2A TNFRSF10A IVD RASSF1 SLC39A7 DNASE1L2 ATRN ZHX1 URM1 SLC2A14 MAP3K12 AMIGO1 MTSS2 TEX19 FOLR1 IBTK NAAA
LLGL1 C22orf23 GRXCR2 FBXW8 BANP UXT MIXL1 PTPRG HHEX ARMC7 RIOK3 DACT3 COPS4 PDF ANKRD26 TULP2 OGDHL TBC1D7 TTLL4 MYLK3 PHC1 NOC2L CEP290 ELL3 DST
HSPA1B ARL8A CKAP2 WNK1 HEATR1 BCR TP53INP1 CD164 RDH10 SUB1 WWC1 SLC35G6 MLLT1 MTIF2 THAP7 NDST2 EMD PARVA TARBP1 HPS4 FRYL FAM8A1 ELK4 STX1A RBKS
NFATC3 APIP MERTK CSNK1E C19orf44 RNF213 COQ5 RCN2 ESYT1 MEX3B TTLL1 C9 NR1H3 FPGT LATS1 HPCAL4 ALG8 CADM4 KPNA1 CCDC170 FOXRED1 IGF1R ACOT13 RYBP H2AC11
FAM120C NCK1 PGRMC1 TRAPPC11 FES CEP112 TMEM170A VPS39 HTR3A RAB10 GCFC2 ARF4 TRABD2B TP53RK DNM1L ZBTB20 PLCXD2 EGR2 USP13 DENND2C SLC52A2 UNC13A NPL ELAVL1 LY6G6C
KRR1 NUDC SHOC2 IVNS1ABP DRC9 TRAM2 SNN ZC2HC1C PLA2G15 HAUS8 MISFA ANKMY1 HES7 MBOAT1 MYCBP CDCA2 DDR1 MIMS1 SCML1 EIF3M NYAP1 TTC9B H2AC25 IFIT5 SBF2
SDHAF2 CARD19 TTLL6 TFDP1 EIF4EBP2 SYCE3 ATP9A PACC1 SPATA20 BMAL2 CENPL ACTN1 TMEM106C UNKL TZMP1 PNPLA7 MIER2 CCSER1 PPP2R2D LRRC41 EYA3 SBK1 FIP1L1 CSNK2A1 PRXL2C
GPSM2 PPP6R3 ATOX1 ATP11A IL13RA1 PEX10 TMEM187 GDPD3 RPS3 CAMKK2 HYKK THOC2 SLC2A6 SWSAP1 THAP3 CALML4 RUBCN CROT TMEM204 UNK FSCN2 ZDHHC24 NEIL1 SCML2 SDCCAG8
KCTD21 PKNOX1 METTL18 NR1D1 MAN1B1 SPRYD4 NEFH ABTB2 SLC22A25 BTK ZNF10 AFTPH HMG20B TIMM9 SCRIB PLPP7 USP49 LCNL1 NBN VIM POLR3F TMEM161A DPH3 CYREN SLC25A43
REV3L SMIM10L1 ATP5MJ FAAP24 PRORP PTPRS RAB5B PSMA1 SIRAL1 FGF22 ALDH1B1 ZNF207 ZMIZ2 KLHL42 EIF2AK4 GLTP ARHGEF37 EXOC6B FMR1 WDR48 RNF19A DIO2 KRT18 TSLIG3C HERC1
CD59 DNAJB1 EFHC1 TSC22D4 LMNA MAPK10 SMPD3 TGFB3 NTRK1 DHX35 RCOR3 RNF182 KHDC1 CYP2E1 YAP1 SCIN GAMT ZYG11A DHX57 VPS25 GCC2 CISD1 TTC23 IL2RB TRPC4AP
PDZK1IP1 USP22 TIGD6 PCLO RER1 BMP2K TRAP1 FICD ZNF526 LONRF3 ERRFI1 MYBPHL DOK1 TBP BRIP1 FABP5 NOL3 PTS CELSR1 RALGPS2 CA14 CLDN1 PLK2 CAPN2 ATE1
EMG1 DNAAF10 INSR CRIPT ATP5F1D EEA1 GMPPA EPG5 CD72 PPEF1 CYTH1 RPS10-NUDT3 ZNF84 POLR3GL UQCRC2 TARS2 C2CD3 KSR1 PRPF18 INPP5D EXOC6 AKR1B1 LRWD1 ZNF117 GLT8D1
ATP2A2 BIRC6 DIAPH2 KCTD10 C8orf58 FXYD2 LEMD3 LRIG2 INO80 CKLF VIRMA MAPK3 HSF2 NME9 SFR1 ARMC6 CLTCL1 IRGQ TGFBI LTBR MED10 RFC2 KNSTRN CDC42SE2 CUL4A
IZUMO1 PIN4 PLSCR4 DNM2 ARL16 CCHCR1 UBE4A NXPH4 SNAI1 TRAPPC2B LRMDA ZNF778 KRT7 RGS19 TCOF1 MBTPS1 PMM1 WDR55 MCM3AP GTF3C2 PPP3CA RP9 CIMAP1C EIF6 NDRG3
PRR11 UBE2O ZNF304 FUZ FOXS1 DNAJC21 RND1 ZNF567 TRAPPC1 ZNHIT1 SMTN NCOA2 DCPS IFT56 ARPC5 CINP SYT17 GAR1 FHDC1 BAIAP2 DGKE SLC43A1 FH PRELID2 PPP1R2
PRPF39 CSK BBS10 TMEM116 CUL3 RNF216 CLCN3 TMED9 SF3B6 TBKBP1 SUMF2 ANGPTL4 N4BP2L2 NEXN RING1 HOXA1 NUDCD2 FJX1 EPHX1 ZNF770 PHF1 ISCU PLEKHG4B TSKU TLR5
UBAP1 RAB20 RXFP4 TESMIN PC ITGA5 TMEM267 CNBP SLC41A3 COA7 UEVLD TRAM1 RPL17 ZNF672 UBE3A HNRNPL CENPK TCERG1 ZNF571 NSUN6 ST7L CYC1 HNRNPUL2-BSCL2 PYGL GMEB2
LRRC58 GLTPD2 TMEM259 GOLGA8A OGFRL1 TAF3 WDR33 RNF25 AGR2 NPTN VAMP5 RBM15 B4GALT7 TCP1 ANKZF1 C1orf232 TAFA3 KIAA1328 IRX2 GPATCH1 PPP2R3B NLRX1 NFATC2 ZC3H4 CYP4F22
CORO1C YARS1 FHL3 TMEM70 FOXJ3 NDUFAF8 DLAT MTF1 HPF1 UTP15 UBE2R2 DIO1 SGTA LRIF1 CHEK2 HPS1 AURKB PAAF1 PRDM12 NRP1 MALT1 BUB1B TBL1XR1 INO80D PLEKHF1
UBE2Q1 RBFOX2 EPB41L4B OTUD7A GPATCH11 HDDC2 FNBP4 SRSF5 OSGEPL1 ZMYM4 SPSB3 TMOD2 RUVBL1 RNASEH1 CDC25A CFAP263 SLC48A1 PTPN12 EFEMP2 ABHD13 CPNE1 CCDC177 PALMD WDSUB1 SYMPK
GPRIN1 ARF5 ZNF410 LARP1B ATG101 MSRA TBC1D30 ARL14EP ZNF609 PEAR1 AGTPBP1 SMC6 ART5 COPB2 AP1S3 ZNF598 SLC35C1 CHORDC1 CSPP1 IL17RC SLC16A6 TFAP2C CENPB COL12A1 TIGD2
HSPA4 ZBED1 CRISPLD2 HOOK1 SFSWAP KCNMB4 OBSL1 ABCB10 TRIM41 IL17RD ZNF318 RPL34 GRAMD1C GMFG MAB21L3 ADGRB3 NTN4 PAK1 REXO4 SLC27A5 STYXL1 ADAMTS7 LRRC59 TMEM198 FBLN2
ECHDC3 NUBP2 TRMT6 PVALEF UIMC1 MSI2 PRR35 RPS9 SLC2A13 APBA3 HMOX2 HIP1 BORCS7-ASMT DPP3 SMAD6 GDI1 POLR2B KCTD11 LETM2 MMAB PROC ZNF670-ZNF695 DHFR ZBTB17 PHC2
TREX2 EIF2B4 RTF2 TGDS MAMSTR CEP43 TCIRG1 CDC123 PHTF2 PRELID1 UQCRB PER1 FAM117A ZNF782 SUGP1 MAGT1 BICDL1 IPO8 ZNF75D GRWD1 ZCCHC4 KISS1R CDC34 SAXO5 PAXX
TAF8 PLIN3 LIME1 CNIH1 ABCD3 CFAP184 JMJD1C PAF1 EEF1E1-BLOC1S5 SIRAL2 CKB FKRP RBMS1 CALHM3 JTB TINCR FERRY3 PIGC CGN CES3 IRX3 SLC35G1 SH3PXD2A H1-0 DMPK
CLMB CDHR2 NACA UBTD1 CLN8 FOXC2 HNRNPK ULBP1 BNIP2 ERBB4 PSAT1 SYVN1 FZD9 CABP2 VTI1A ZDHHC8 RALGPS1 CBLL1 DERL2 GPAT4 NF2 PSMD8 BICD2 CYB5R4 ADCK1
ZNF674 RASGEF1C PDSS2 BAP1 DNAI1 TRMT10C GNAI2 ERF ANKRD12 CTRB1 VAMP7 CLPX ANKFY1 PRR4 ABHD14B PCNX2 UROC1 ZZZ3 MCUR1 RNF138 DCAF1 MTBP AEBP1 PHC3 CNOT4
RBM15B DNAI4 GADD45GIP1 GTSE1 RMI1 TXLNG ADAMTSL2 B3GALT6 STN1 OMA1 ANP32B ZNF436 SLC25A5 FANCE CDKN2D CCAR2 TBL2 ZNF268 PPM1G ALOXE3 POPDC3 COL4A1 PHIP GALNT4 SLC25A10
NDUFAF7 ZMAT5 YDJC TSEN15 SPATA32 CPSF1 WTAP RBIS TSLIG1 RNF8 PRR12 MSL3 PROSER3 TAOK2 DCAF7 EEF1A1 NT5DC1 PIGY PRMT7 BNIP3L VPS37B A1CF LSM3 THAP11 PUM1
CDC14B ARL2 LAMTOR5 HECTD2 RELCH AHSG GCAT CHML LBHD2 TXNRD1 PGGHG CRIP3 AK7 LIPT2 ABHD6 WAS RPL26 ASB9 SLC35F2 ENTPD7 ADAR ATRAID JUN ARHGAP5 FPGS
CHP1 DPY19L3 PLBD2 CEBPE CNGB1 HTD2 MYO6 SLC15A4 CBFA2T2 HEY1 CFAP43 LUC7L3 UBXN2A SEC23IP RPL11 H2AC6 GCA UPP1 USP12 RNF157 RTEL1 FAM222B DSP GLDC BKGD
SFXN2 SLC25A16 NPRL2 TOX3 FBLL1 GRIN3B TXNRD2 ZNF530 SPHK1 FANCG SAT2 RCN3 NFS1 ZFPM2 ZBTB4 AFDN PLEKHA7 KIAA0513 SLC10A3 DSG2 RIPK2 FBXO11 RAB11A DFFB PRPF38A
MPC2 ASIC1 TM2D2 SLC4A11 PROSER1 EPS15L1 DHRSX ZNF624 SNX25 IL12B RIMS3 HSD17B1 ETV6 MOB3A ZC3HAV1L ZBTB12 BPIFB2 HSPB1 RNF122 RTRAF ATP5PF SPIRE1 PTCD3 MTMR11 LRRC75B
NUCB2 PSCA ARHGAP4 PLEKHM2 FAM187A IL7R NOS1AP PPP1R15A RHOBTB2 PLEKHA1 FZD10 OTUD5 LGR6 ZSWIM4 C4orf33 EBF1 SVOP MZT2A PPIE POLR3C CMPK1 ANKRD37 HDAC7 CXCL8 KPNA6
UBAC1 MRPL42 ZNF395 SLC25A51 KLHL21 UTP20 PPM1F AMER1 TRIO XRRA1 VMA12 CCDC194 DBR1 SYAP1 ZNF579 SEPTIN9 ASXL2 ATOH8 FNDC11 IRF2 CIMIP6 PXK TOP1MT ZNF548 PBX4
TERF2IP IRAK1 GPKOW NIPSNAP2 IFI16 MTERF2 TDRD6 ZNF33A GGCX STAT3 ZMYM1 ZNF45 THBS4 NUS1 TRAPPC2L UBE3B VPS51 HPSE2 TMEM230 ACTR2 ZFPM1 SRPRA SURF1 MICOS10 CITED4
PLS1 RBM28 MYOF ECHDC1 HERC6 C3orf52 CORO2A KLHL17 CERS2 DR1 KCNN4 HLTF MRPL4 CEACAM7 SFT2D2 ARID1B BNIP3 SPIN1 CHAMP1 SSTR5 MXD3 STX16-NPEPL1 SCP2 GAB1 RPS4X
DCP1B MORN5 ORC5 TIMCC CCDC163 SPSB2 TMEM61 MAPKAPK3 TPP2 NECAB2 PLAG1 ANKRD13D MINK1 SCRT1 TMC6 AMIGO2 ANKRD11 CTBS ERO1A RAB5A PRMT1 SYNJ2BP-COX16 CCDC121 DMAC2L SBNO2
COQ10B ENGASE PDE12 PYM1 CENPP ING3 NLRC3 PTPRU RAB22A LRCH3 GMPR2 PIP5K1C AKAP11 GUCD1 PCBP1 IQGAP1 MEPCE LRRC20 INPP1 GOT1 AP3B2 LIFR NPDC1 GINS4 TP53INP2
ADCK2 SYTL4 EML4 PITHD1 RAB43 TTBK2 NR1H4 TSPAN15 VPS35 PEX3 TAPT1 GSAP POMT1 RNF34 LCN10 FMNL1 RNF170 SAYSD1 WDR62 PNO1 ZFYVE27 THG1L PIGN CYB5D1 DYNC2I2
BBS9 FAU POLR3K ATF4 SERPINA4 DNAJB14 KCNN1 TMEM38B TSEN34 SLC25A22 ETHE1 FBXL4 TIMM29 TYRO3 SLC9A8 KCMF1 LMBR1L ACHE IMPA2 STK17A GLYR1 TXNL4B SPECC1L ZEB1 ARVCF
FUCA1 PPM1D KIRREL1 SKA1 MYCBP2 QSOX2 CDC42BPB EFNA1 GOSR1 MBD1 ATP8B3 C2orf15 PITPNM2 GNB1 RO60 SECTM1 THOP1 MED22 ZNF32 WDR64 YWHAB GSDMB C10orf143 UFM1 NGLY1
DAP FOXN3 ARID3A PTPN18 GAPVD1 DAGLB FASTKD3 AGFG2 CIRSR DNER ARFGEF3 TOR1B DUSP1 RDH8 ARPC2 PDCD5 BCL2L2 HSPG2 SLC71A1 WDR54 CAPRIN2 IRF2BP2 NKD2 RIMOC1 COLGALT1
FTSJ3 FAM204A TTC21A ERMP1 OTUD6B RPL9 LIX1L FGA AMPD3 HOXC4 DTNBP1 CDK14 CEP68 ACAP2 H2BC14 COMMD6 MTFR1 ZNF143 ITM2C PIGO PTK7 CCDC167 RIC1 KCTD13 GPR108
U2AF2 DEXI KIF26A CCDC33 SRBD1 RNF141 CRY2 CPT1C TBC1D20 PTPRCAP COMMD5 DEPP1 RHEBL1 BCAS3 FAHD2A AEN WDR31 UMPS WBP1 DKC1 RPL35 NPHP3 RNGTT NPTX1 EEF1D
ENO1 C9orf78 APOL6 ROMO1 SMG6 THNSL1 IDH3G MTHFSD ZNF138 RAET1L ESCO2 OLFM1 PODXL2 CDK5RAP2 FKBP9 NPPC NLN GNL1 ALDH3B1 MRPS16 EZH2 CHD8 DHPS MNMIP1 ACP6
STX11 PTPN1 FAM174C SH3BP5L CTTNBP2NL PANK4 LPP ADAMTSL5 VWA5B2 CDKN2B INTS4 ZNF593 BBIP1 MRPL54 RELL2 ENOX2 UTP14A GPR6 FRK PGPEP1 RNF223 PAQR3 TTLL7 AGO3 LZTR1
CCDC87 NIBAN3 SARS1 ODC1 SUDS3 TRIM65 SENP5 HSD11B2 SOX13 ATG10 VIPR2 LSG1 TUBA1B KANK1 CNTRL MYCL HIPK2 MSRB2 DYRK4 GEMIN8 LIG1 ELN ITGAE SETD7 DBNL
PSMC3 SENP2 CHD4 DRAM2 FAM234B WDCP RMC1 ZPR1 ZBTB43 TRAPPC5 EXD3 SEPHS2 MEIG1 LRRC61 EXOSC9 GOLGA7 ETFDH MECR FAF2 MRPS34 GATAD1 CTPS1 NXT1 ZCCHC9 PDAP1
MLST8 DHCR24 EEFSEC MAP3K14 TMEM87B ZNF703 ALS2 PCBP2 SMIM14 SPR SH3YL1 SEC24C SACK1A POR OSBPL11 PRKAR1A UBE2H TFAP4 CAMKK1 MTURN DOHH FAM86C1P ATF1 UQCRH BYSL
PAPOLA IQGAP3 ACADM MSL2 ZNF414 TEF ACTA2 PSPH EZR MRPS14 HNMT LHFPL4 PACS2 AP1G2 PDK3 TNNC1 CIB1 SCAMP2 DNAJB2 PCGF5 CCDC32 SCNN1D SH3TC2 THUMPD3 VCL
REV1 DAB2 FOXA3 TBX10 STX2 NOPCHAP1 INAFM2 ICAM1 PSMB6 COPS9 KIF3B TMED4 CHAT TP53BP1 ZFP14 GTF2H5 RNF38 BPGM WFIKKN1 HAP1 PPIB IMPDH1 RASAL1 SF1 GNAI3
PBX1 PDZD11 FAM114A2 SPTAN1 CAAP1 KIAA1143 GALE SIPA1 OSER1 RGP1 TRAF4 FUT2 BUD31 ALKAL2 SCG3 CEP135 ANXA2R CHMP3 TRADD PDE7A HYAL1 IER3 SRRM1 EVA1A SLC36A4
BMPER OLFM2 USP53 PSMD10 FKBP2 ZMYND11 ARL3 PLPP3 NUMBL MON1A USP38 LHX4 SLC38A12 IGFBP6 C15orf62 USF2 NCOA7 ZNF398 RECQL4 GIT1 TARS1 EAF1 SMC3 ALG10B IMMT
SLC41A2 NAV2 CCNB1 IFT122 NDUFA8 RAB29 SLC7A10 FBXO33 ATXN3 STX18 TTC3 SCAF4 ANAPC16 EGFL7 SERBP1 SLC29A3 PSAP CDCP2 TXNDC17 DIS3 ME3 RBM26 RPS6KA1 NOG CCDC61
GTPBP6 PMS2 TCAP GPD2 SMYD2 CDHR4 ZNF146 RAB3D WDR3 RABEP1 PSMD9 GRAMD2B DNAJC1 PDP1 GIMAP8 PTEN ZNF420 IL23A CEBPA TMEM9B ANKRD23 MRPS15 PUS7L DDX60 LGALS12
NAPRT HOOK3 VPS33A COX10 AJUBA WDR77 HIKESHI GALNT10 NEDD4 C12orf76 ZNF25 SYT12 ZNF92 CRAMP1 DHDDS ATP5MF-PTCD1 FBXL20 GALNT2 PAIP2B MAP2K1 PUM3 FAT1 TTC33 EGLN2 RNASE4
ARMC10 NUDT7 CLCN4 RIOK2 LAMC1 LMBR1 MBIP SLC22A4 ADGRB1 POU3F1 HMGXB4 MYO18A SEPTIN6 FBXO22 CYSRT1 ZSWIM3 HSD17B14 F3 CLDND1 NICN1 TRPV3 SIL1 MSRB1 ALDH3A2 KCTD15
CBLN3 ZNF581 KLHL9 RIC3 HNRNPU NRSN2 TBX6 STK4 FOS RPP38 MBD4 PHF21A NQO1 RAB13 ARHGEF16 SLC25A4 SUCO MAGI3 CADM1 USP30 ACAA1 TRIP10 MED27 GTF2H4 HMGN1
CORO7-PAM16 RLN3 TEN1 DHX8 PCED1A ABCA5 MCM2 SLC3A2 SLC9A7 SHPK SSBP2 MRPS25 DNAJB5 CMAS ADSS1 LRRC46 MKNK2 TRMT11 BRAP SPTLC2 TCAIM CCL25 KIAA0319L DERL1 CCNA2
UGP2 RGS2 COA1 WDR93 ZNF710 SMIM5 PAXIP1 SDSL OSCAR PARD3 TMEM190 SLC18B1 HCRT ABHD11 DNAJA1 KDM6B LCN9 AMD1 SGPL1 PIF1 PIGBOS1 TWF2 TMEM240 DHRS4 PITPNA
SZT2 CEP57L1 RNF115 CHCHD1 NCAPH2 CHST8 FSD1 RCHY1 APMAP DAO UBLCP1 HSPB8 UFSP2 RAB11FIP2 PAICS NRGN FBXO25 ZNF322 NAPEPLD KLHL20 AFG1L F2RL3 TCEAL1 GDAP2 UCK1
EIF3K AK8 TCEA2 EXD2 RACGAP1 HMCES DCAF15 GNA11 TEX9 DCBLD2 ALAD ZNF426 HTATSF1 HELZ HYCC2 CDAN1 ATP6V1D CAPN11 EYA4 ZDHHC18 TSLIG3B PGAM5 MAP2K3 PLEKHG3 PGF
COPE LSM14B ZNF182 CLPB RAB11FIP4 DLX2 YIPF3 PACS1 STOM TRIM35 LAMTOR4 EPS8L3 ABCC2 IL6R SRP9 NCAPG MAPK1 APOL2 ENPP1 POLR3D EI24 MKI67 MAPT MAK SNX22
AMOTL2 JPH4 NT5DC2 RPL5 CFAP54 FBXO16 FUOM CHPF2 CDC26 NUDT6 C1QBP RSRC2 SOCS7 KITLG MAPRE1 PHF6 ZBTB47 UBE2D1 NDUFA9 ZDHHC2 PLD6 MAN2C1 MEF2D C1QTNF6 GLCCI1
SMIM30 MECOM MICALL1 APBB2 TCEA1 SDC3 PLIN4 PAX6 SHQ1 ZCCHC10 MAP1S HINFP RPTOR TOR2A FLOT2 MASTL UCP2 CTR9 ZNF638 PCF11 PLSCR1 BEND6 STRIP2 ZNF585B ICMT
USP8 LIMA1 SHCBP1 MRPL1 PLIN5 CEPT1 ITGA1 ETV4 TCEANC SVIL C11orf71 VDAC3 ZNF622 BCL2 SMAP1 CLIC1 TRIM23 ADAMTS15 EAF2 CRADD GPX4 FOXA2 AKAP17A ZC3H10 ADAT3
SLC25A15 DIMT1 BAIAP2L1 GLS TTC21B TRIM62 PLEKHO2 CYP3A43 PMPCA LSS COL4A2 NAB2 CCDC157 ZNF700 FASTKD1 GOPC ACTL6A SH3RF3 CCNF GSTO2 PPT1 RGL1 FKBP8 LCORL NBPF15
ARID5A TIGD5 PRAG1 RASL11A BEND3 TRIM4 AKIRIN2 PLEKHF2 OPN3 LTAP1 SPCS3 ASAP1 SCGB2B2 MAP3K3 DCAF10 POLR2H TPP1 TRMT61A TBC1D13 RPL22L1 TMEM121 CPSF4L ZFYVE19 GIT2 ZNF180
DHX16 SLC2A8 HLA-DMA ENHO SPAAR ROGDI KIAA1671 IDNK CCDC88B INTS9 PIGT CAMK2G ZCWPW1 WNT3 TMEM53 CELF5 LMLN IGSF23 GPATCH3 SKIL P2RY2 ACYP1 ETNK1 AGO4 CDC50A
PDE10A CNPPD1 GLCE ACTN4 ALG12 NFE2L1 MED28 HIVEP3 HRH1 RPL36A-HNRNPH2 DIAPH3 RBBP4 CPNE2 CPQ MAN1A2 ZNF445 CPT1A ZDHHC14 EIF1AD FNDC3B CLIP1 C20orf141 CD109 FECH PHGDH
PITX1 USP46 RASSF8 GPN3 CARINH GPR160 DESI1 AQP1 RNF103 RAB12 RSBN1 SLC39A9 TMEM132B C20orf144 ANAPC10 RPL14 TMEM150B SOX18 MCU PSIP1 RBM12B GHRHR SOST YAF2 STAG2
FNBP1 PRKCQ AMBP IL6ST PJA1 STARD3NL TTC7A TENT4B YES1 HAND1 FAS PRC1 NEO1 GINS2 ADAT2 IST1 COQ9 BIRC7 ATG5 JAK2 PGBD2 MRPS28 ABCB9 PRKD2 ZNF321P
NPPB PLB1 SREK1IP1 PRRC2C LMO4 RAD23A NMI MEX3D ZNF177 MEMO1 THEM6 MOSMO ANO6 INO80B-WBP1 PHF20L1 PHF19 VWCE NR6A1 DNASE1L3 SLC6A6 LRRK1 DYRK2 SEMA3G TKT CLASRP
TREX1 AFMID LOC402624 RUNDC3A FAM229B NEUROD4 HERPUD2 MAP3K10 TTC17 SRP19 WDR5 XPR1 DGKD KPNB1 POMT2 CD83 STAT2 SLC7A5 CNP KDM3A TMEM245 CCDC40 ILRUN ARNT SMARCD1
PIAS1 METTL14 UBE2T TSPAN13 SLC31A2 ZBTB45 FLVCR2 BNC2 PPP1R12A WDR86 MET GNPTG MYH9 CWC25 CIAO3 HSPA9 USP14 GJB7 ZNF24 ENTPD6 METTL4 PMS1 TMEM97 ZNF432 STARD10
RAB23 DDX50 SNCG DCXR TYW5 RWDD1 PHLDA2 MST1 GLIS1 ZFAND1 PGBD1 FKBP10 MYDGF LIAT1 SF3B4 RPL26L1 GPALPP1 RGS9 SLC49A4 ICAM5 PRKAA2 FAM161B ANKRD13B EFCAB12 ALDH7A1
FXYD5 WNK2 CIT SYP HTR7 SATB2 TRIM66 CCDC68 KIAA0319 APLF UNC5B RAB17 UBAP2L PTGES3 JPH1 DNM3 PRPF4 MTRF1L NDUFAF5 ACTMAP DISP3 KANSL1L ADGRG1 MAP2K7 LARGE2
RCOR1 RSL24D1 NMNAT1 TIFA GCN1 CCNG1 CPTP ATP5MC3 TXNRD3 MUC2 HLX AGRN KIF20A AXIN1 SPESP1 ZNF607 ELAPOR1 MLH3 COX5B PHPT1 NAA20 STAM2 TOLLIP DPY19L4 CHST6
PPM1K OSBPL7 RNF139 COMMD3 QRSL1 WDFY3 PCED1B PRMT9 TAPBPL RAB1B VCPIP1 CDC45 DROSHA EPDR1 DHRS13 CD55 RNF214 THOC7 KLHDC3 RHOU ANKS6 BFAR IKBKG E2F6 RRS1
MPHOSPH9 TTC6 C18orf32 CCDC125 PER2 SHLD3 CHRNA5 GSR NAA10 DRC11L AMACR GARNL3 MCAT MANSC1 ZKSCAN1 DCLK2 PLAGL1 SUOX PABPC1 TLE1 TGM2 FGGY ARRB2 UNC119B AJM1
NKD1 USP48 GAS1 TRA2A PHF14 SACK1C PLA2G12A KATNBL1 DENND1B GNPDA2 COMT ACTB DENND4B AOPEP CNKSR1 RPL30 USP18 RASSF5 TTC32 UQCC4 STRN3 PHKG2 STYX ZNF317 SLC9D1
UBE2B B4GALT2 SERPINB1 EXOC5 HSDL1 PRR14L PTPN9 NHLRC1 GOLT1A SIRT6 SAMD4A IGSF3 CCDC174 GATA6 MICOS10-NBL1 NKTR BRMS1 POLR3H OTULINL SACK1E EIF5A2 SLC1A5 AKT2 CMC1 TFAM
PDIA4 NHSL3 PGGT1B TBC1D23 YY1 COQ7 DSEL MED31 STAU1 ZBTB34 CNOT6L ORC6 FBXO15 SLC17A5 WIPF2 SETD1A FUBP3 STMP1 MN1 RALB EIF3B ZGRF1 LY6K C1QC NUDCD1
CPS1 LGR5 IFFO2 ITPRIP WAC NEK9 VTA1 LOC730098 OXTR PLP2 TSFM BCAR1 ARHGDIA PLAUR FANCB ZNF234 CFAP36 TANGO6 TMEM205 ANXA5 ZNF629 PRXL2A ADORA2B NOP56 HOMER3
AHRR CCDC59 MTMR9 ZBED8L TMEM134 ATP6V1H MSANTD1 THAP1 SELENOF MOB4 CACFD1 GNG4 AXDND1 TRPM7 VDAC1 ENTPD5 ADGRV1 MAZ JPH2 ZNF516 SRD5A1 CNTNAP1 COX15 PLEKHG4 NME7
KCTD2 CNTROB CMTM4 COL27A1 CHAF1B BCAP29 RIPK1 TPSG1 FHIT PDE3B PTOV1 ASPHD1 SOCS6 CYP24A1 DNMT3A KCNK4 UGGT2 DYNLRB2 COG5 RPL37 DNAH3 PARP4 DOCK11 TCEA3 IMPDH2
USB1 SNX1 AK4 KCNK1 ENKUR PSMB3 TBC1D25 NRBF2 COPB1 MBTPS2 FBXL17 NCS1 STX6 AASDHPPT ADCY3 H2BC15 LGMN SNX6 C8orf82 MIEN1 PLEKHH3 ZNF57 COMMD10 SLC38A3 BAHD1
MACROD1 NDUFV3 OXCT1 PARP3 NT5C RHOD FLT3LG APLP2 GTF3C5 FBXO32 SEC13 MRPS17 BCAT2 PRRT3 YBX3 MRPL55 SLC38A9 IGFBP1 CENPE SART1 KIAA0586 MSANTD2 MOGS TLCD2 TMUB1
EDC4 PELP1 EIF1 ZFAND5 RAB11FIP1 NDE1 SCN9A FAM241B FLYWCH2 NIPSNAP1 PAK2 ZNF225 ADGRA2 PGLS CEMIP TP53BP2 CHCHD7 ZSCAN2 LYSMD4 ZNF341 PPM1L SARAF CFAP210 GNG3 MMP28
PDHX NEURL1B SLX4IP POGLUT2 ATRIP RAB35 CDK5 BIVM SYS1-DBNDD2 FLII ACER2 NRL RPS6KA4 NDUFS5 SOWAHC NIN C1QL4 RSPH6A EML3 NCBP2AS2 SLF2 PEX14 MAMDC4 SMARCC2 SOX7
ARV1 KIF23 USP40 FAM199X SLC38A8 HIBCH ALDH4A1 TM4SF19 LDLRAD2 MLYCD TMTC2 TERF1 PON3 NUP214 BHLHE23 LYN TOR1AIP2 MUTYH METTL25 PIGH DTWD2 RCL1 RPS13 EDN1 MRTFB
TOMM40L SMPDL3A MED21 ANGPTL2 C19orf47 DCTN3 SEMA4F PAPSS1 SMDT1 SRGAP3 GALNT9 ACVR2B NAP1L1 HRCT1 CDHR3 LRRC15 TOR1AIP1 NOL10 ZC3H15 ERLEC1 BIRC5 CARM1 RPL4 H6PD MBTD1
PGAP3 KPNA2 EFCAB7 MORC3 NOTCH3 SLC16A11 NISCH KLK8 CRELD1 EXTL3 THSD8 PTPRE SSNA1 PRRG4 KIF13B TRRAP ZNF789 IKZF4 PPARA TJP1 APOBEC3B NDUFB6 AKR7A2 TMA16 KCNQ4
NGDN MYL5 ACAD10 FAM174A UBXN1 HSBP1L1 PDE5A MEGF9 HSPE1 SYT6 SPAG7 OSBPL2 PTPMT1 PNKD ECE2 MARCKS SET M6PR LIG4 HS3ST5 PUS10 SLC44A2 DNAJC8 DMWD TAF9B
STRAP IFT140 BOLA1 ATP8B2 TEDC1 HELQ SHC2 ZNF850 CFB WRAP53 SORBS1 HDHD3 TMEM223 IFT74 CPSF7 SNAPC5 CTSB RRP1 USH1G ZNF165 MAP3K9 LARP6 SART3 GATC HDAC3
MAP2K5 KLHL31 FZD7 TPPP PGRMC2 ZC3H8 ARPC1B PAPLN TMEM37 SERTAD2 INVS GXYLT2 CDC5L PPP1R18 SACK1D CCN5 MT1X DESI2 MAPK13 FUT7 IMP3 FAM50B TBR1 STK11 FLNB
NOTUM CREB3 CGRRF1 STOML2 CTU2 EPC1 GRPEL2 C8orf76 RITA1 LRRC75A FDPS RPAP1 SPMAP1 NSD1 DGCR8 EFR3B SYT1 PLEKHG5 QTRT2 RWDD3 PA2G4 MATCAP2 MIB2 PUS1 EIF4G2
VPS54 OGFR METRNL RORC TSPAN10 SLX4 CLBA1 LRRC37A3 SNORC KIAA1958 IDS OTUD1 HDLBP TP53 ACACA F2 NSG2 GET1 LEMD2 HEPH TMEM127 ZNF485 JRKL FBH1 RYK
DGUOK DEF8 ZNF79 FADS2 SLC6A19 EPRS1 DTD2 IPO11 MOGAT1 MRPL50 FAM219B IL4R METAP2 COL16A1 SGK2 MTMR10 MROH1 TIMM17B LAP3 PRKAG3 E2F1 GALM EPN2 PLEKHN1 CUTA
HCFC1R1 SIX4 MBD5 PRMT5 CILP KIF6 DDX11 GCM2 CHTOP CPNE8 SHLD1 ZNF527 SAXO2 WBP2NL CLK2 KBTBD3 PTPRM TM2D1 ZNF326 GNG10 LBHD1 HDIP1 NDUFA2 MIER1 INPP5B
SSC5D SPRTN TTC13 RBM39 PSMB4 SLFN5 ZBED6 ASAP3 RABGAP1L FBXL18 DNAAF2 CCDC171 G2E3 C2 UBR5 ATP5MC1 TLL2 HEMK2 PREPL CLTB GRB7 SLC25A18 COL4A3 ZBTB39 ATP5F1A
MRPS2 SMG7 PRM3 XRCC6 MARK4 BRF2 TDP1 MAPDA NDUFB3 NCMAP ZBTB3 DNAAF8 SALL1 GALNT7 ATG4A CALM1 TPRN TAF5L C14orf93 SLC25A25 HNRNPLL ANKRD18B ADNP HMGB1 POMK
RHPN1 PRTG ARMH4 ARHGAP9 MRPL52 CTDSPL MDFIC LPCAT1 HS2ST1 NUP153 KANK3 CDC37 SYS1 NETO2 TMIE ACER3 IPO7 TRAF3IP2 RAB11FIP5 TAF1B CHN2 VGLL4 ARHGEF17 UHRF2 PFKFB3
ELF1 CLDN3 ESAM MTARC2 ZFAND6 ECI2 PTGDR2 TRAPPC4 FUNDC1 RAB8A CENPS-CORT KREMEN1 GHSR MTFR1L TACR2 EVPLL IGLV10-54 CYLD IFTAP SASS6 HMG20A SNRNP25 PRDM1 ZNF16 CLNS1A
PELO CDK18 PEX5 ITGAX ZFYVE21 TAF9 SPECC1 RHBDD1 SIN3B POGLUT3 UQCC6 TTLL11 ZNF836 CBX8 CORO1A BAG1 DIDO1 AMT MYO1G ZNF684 SEMA6C COQ4 RNF111 PUF60 BCCIP
SLC25A28 SYNRG MIGA2 MYADM ZXDC NOXO1 PTGES3L VILL DERL3 ZNF785 PLD2 PPP1CB FNTB TMEM126A NRF1 BDH1 RAB40B LENG8 PIR MGME1 RNH1 SORT1 CERS6 NUBP1 CHPT1
HMGA2 BAP18 SMIM12 CLEC16A ASTE1 NF1 TMEM139 ALDH18A1 ZBTB44 RDH11 RELB SLC7A11 CCNB1IP1 CCN3 EBI3 HR PGK1 ANKEF1 ARRB1 XPO7 CD2AP METTL17 ZCCHC8 KPNA4 SYNC
NSMF GDNF DNAJC17 SPRR2A CBY1 TEX14 SFMBT2 TCTN3 TFB2M BMP8B KRT19 A4GALT MORC2 RNASEK-C17orf49 PTP4A2 RBSN SHF KLF2 SNAPC2 SDE2 MED29 PALLD PPA1 CAMSAP1 CEP55
ELOB ITPK1 NECTIN1 MMP11 DPAGT1 TMEM126B FERMT1 EEF1AKMT2 B4GAT1 IGHE NIPAL3 CNIH3 SMPD2 CLIC4 PCGF3 FAM111A STUB1 CD247 PFDN2 EXOC4 SEH1L KLHDC10 LACC1 UBE2G1 ATG2A
ZNF562 DNAH1 DPM1 EXOSC2 TEX2 SAMD12 PLOD1 KIF7 RPUSD2 SARNP RPAIN MAN1A1 EIF4B FAM53C KYNU C6orf52 CDC20B NDUFB10 ASPSCR1 TMC5 PARS2 GPR161 TUBG1 AIG1 AP3B1
EDC3 GON4L EPB41L5 MICAL2 MEIS1 GOLGA5 TNFRSF13C FOXRED2 CPT2 KLHL40 APLP1 IER5L ZNF232 KIF27 MOGAT3 E4F1 ACVR1 ITGB1 ITGB8 SEPTIN5 MYLK4 SPIN3 ZCRB1 TRAPPC13 PSMC3IP
TTC28 MTFR2 RRAGA KBTBD2 AIRIM COX16 SH2D5 MROH5 CYP39A1 RABGEF1 ARF1 MAP3K20 DZIP1L FSD1L OSGEP AAMP NBR1 NOA1 POFUT1 PEX13 MED11 DUS3L TMSB4X GADD45G DAZAP1
PSMA7 VPS13B INTS14 S100PBP KLC2 ZNF195 AASDH ETFB RAC1 TRIP13 RRM2B XRN1 CAPN1 DMRTA2 DNAJC11 ADAM17 ZNF709 PLEKHJ1 LARP4B COA4 IFT38 TMEM82 CACNA2D1 MSANTD3 DHRS1
COL25A1 GALR2 PEBP1 RPN2 HOXA4 ATAD1 CENPH MCEE MRRF ENOX1 FDX1 HEXB CEP70 TUSC1 CBY3 DSC2 ROR2 SMIM10 PEMT TTL WDR38 TBPL1 CEP63 TMA7 RNF169
MGST3 VPS37A PITPNM1 ABHD8 H2AZ2 PATL2 SFN KIF3C SPRYD3 SHC1 PPARGC1B DUSP7 DEPTOR MRPL16 EEF1AKMT4-ECE2 EIF2B1 TM4SF1 NUDT3 LMBRD1 SP1 PLCD1 GARIN5A CFAP206 EOGT NCK2
NKX3-1 SRF ANAPC1 ALYREF DRG2 SMIM22 SNX17 CYB561A3 SFMBT1 PPP1CA KRCC1 GRK5 MAD1L1 PWWP2B CMTM7 CAPN10 SKA2 VIPAS39 C5AR2 KLF15 LSM4 DNAJC28 POLD4 CCSAP EFHD2
CMTR1 SGK3 BRWD3 POLR1B SRSF9 PIWIL4 SLC7A6 TXN GSTK1 ZSCAN29 RCN1 RNMT PREB DNASE1 TM9SF3 ABCF1 TIMM22 HASPIN ANKRD18A GNPNAT1 CBX4 ARHGAP22 HMGCL CDK19 MCC
NDUFS3 PIK3C2B PPP1R3C SPEN ZNF319 IGSF6 MIIP SMAD1 BLOC1S6 RAP1GDS1 DLG4 TRGV1 FGFR4 ZFHX2 YME1L1 STYK1 UTP18 HMGN4 NPB GADD45B ZDHHC3 CRYL1 COXFA4L3 AGPS AGPAT1
SUMO2 WDR44 LZTS2 LMBRD2 CREB1 TBC1D17 CPEB4 FN1 STX7 SLC25A40 FRY CXCL3 PDE11A MTOR HOXC10 FAM24B SRM CPNE3 PARD3B GDF7 UCK2 GORAB ACTR10 RAB3A DENND3
GFOD2 PAPOLG NAA38 TLE6 AP1M1 CXCL2 OSMR CATSPER1 MIPEP SLC27A1 PDGFB ALOX12B CAP1 PELI1 TMED5 KCTD7 RHBDL2 HACL1 ZZEF1 KMT2E PTCD1 UBE2S NRN1L PHYKPL TLCD5
SLC7A1 NFX1 GSS CCNG2 GLUD1 NUSAP1 DOCK9 MOSPD1 UNC93A

Transcription factor: SMARCB1 (SWI/SNF related BAF chromatin remodeling complex subunit B1)
